Gene list: synaptic vesicle endocytosis (GO:0048488)
Species: Drosophila melanogaster
Database: FlyEnrichr library GO Biological Process GeneRIF
Set type: genes linked to the term through PubMed papers that mention both

Genes (17):
Git, tws, cac, RhoGAP100F, tkv, Liprin-alpha, Mad, shi, Hsc70-4, S6KL, BicD, Ppt1, Dap160, Chc, brat, Nlg3, cpx
